Organism: Homo sapiens
Source: Enrichr library Rare Diseases GeneRIF Gene Lists
Set type: genes associated with a disease
Resource: https://www.ncbi.nlm.nih.gov/gene/about-generif

Genes (54):
ABCA4, ABHD12, ADGRV1, BBS1, BRAT1, CACNA1F, CDH23, CDHR1, CDHR2, CDHR5, CDK10, CEP250, CEP78, CHM, CIB2, CLRN1, CNGB3, CRADD, FLVCR1, GJB2, GJB6, GUCY2D, HARS1, KIF5A, MAGI2,
MAN2C1, MYO7A, NINL, NMNAT1, PCARE, PCDH15, PDE6B, PDZD7, PEX1, PEX6, PRPH2, PRPS1, RP1, RPE65, RPGR, SLC19A2, SLC26A4, SLC6A3, SNIP1, SPTBN5, TK2, TUBGCP6, USH1C, USH1G, USH1K,
USH2A, WDR19, WHRN, ZHX2

Gene list: Retinitis pigmentosa-deafness syndrome
